Organism: Homo sapiens
Source: Harmonizome dataset HPO Gene-Disease Associations
Set type: phenotype
Association: gene-phenotype associations by mapping disease genes to disease phenotypes
Measurement: association by data aggregation

Genes (270):
GHR, KISS1R, SPRY4, WWOX, PROM1, CDC6, ROR2, RGR, ABCA4, B3GLCT, ATRX, TCOF1, RPGR, PRCD, FKTN, ARL6, TUB, BBS4, NPHP1, CFAP418, CRX, DKC1, HDAC8, ERCC8, PAFAH1B1,
CHRNG, TOPORS, TBL2, RDH12, STT3B, IDH3B, SMC3, LRAT, OTX2, IMPG2, POMGNT1, NECTIN1, NR2E3, NR5A1, TBX3, CCDC22, FKRP, FGF17, DIS3L2, FAM161A, RFC2, RAB3GAP2, ECE1, GATA4, MAP3K1,
WT1, AR, PDE6B, TCF4, NR0B1, CUL4B, KIZ, CA4, TP63, GABRD, PIEZO2, ZNF513, KMT2D, USH2A, BBS7, CILK1, KLHL7, SOX3, PQBP1, BEST1, DHDDS, KIF7, FEZF1, BBS12, SMC1A,
CLRN1, PHF6, SOX10, PRPH2, INPP5E, SIX6, POMK, CRB1, KCNAB2, RP1, COL4A1, MNX1, PTPN11, LZTFL1, B3GALNT2, EYS, DCX, PRRX1, TBC1D20, FAT4, RIPK4, HS6ST1, EZH2, FAM111A, FGF8,
ANOS1, BBS10, TSPYL1, WDPCP, GLI3, TULP1, PHGDH, YWHAE, ELN, RAB3GAP1, NSMF, GLI2, RXYLT1, DNAJC19, MED12, FIG4, TTC8, CDT1, UBA1, NIPBL, MBD5, LIG4, PRPF6, POMGNT2, PROK2,
WNT5A, MKS1, RAB23, FGFR1, IMPDH1, HOXD13, OPHN1, RPE65, SC5D, NDN, PCARE, RP9, CNGA1, HCCS, POLR1D, NSD1, FLRT3, GTF2IRD1, ZBTB16, BBS2, PDE6A, RAD51C, PDE6G, WDR11, BBIP1,
IFT27, CLIP2, FGFR2, IRF6, CRPPA, B3GNT1, LIMK1, RHO, SLC39A4, BMP4, POMT1, BUB1B, WNT7A, TRIM32, GPC4, CERKL, ERCC2, KDM5C, GNRHR, DUSP6, BBS5, SPATA7, ORC6, DHODH, MKKS,
LAMB2, FREM2, MAK, SOX2, SRCAP, SHH, SLC7A14, KDM6A, DCAF17, POC1A, CDHR1, HOXA13, RNU4ATAC, SEMA3E, PRPF8, CNGB1, C2CD3, UBE3B, SDCCAG8, PRPF3, CYP11B1, CHD7, CTDP1, FRAS1, SKI,
SRD5A2, WASHC5, BBS9, PRPF31, LARGE1, SEMA3A, SETBP1, ARX, UBR1, ORC4, TACR3, PRPF4, TMEM216, LHCGR, DHCR7, CDKN1C, ALOX12B, PROKR2, GTF2I, GUCA1B, BBS1, RAB18, NEK2, POLR1C, GPC3,
POR, NRL, ANK1, MERTK, POMT2, ACTB, HSPG2, ARL2BP, SRY, CEP41, SOX9, ROM1, SNRPN, CEP290, HESX1, RBP3, FSCN2, SNRNP200, RAD21, SAG, ORC1, BAZ1B, GRIP1, RLBP1, EHMT1,
OFD1, NEK1, DYNC2H1, KAT6B, PORCN, PRDM16, TBCE, MAGEL2, SALL1, VAMP7, UBE2A, MEGF8, RP2, CUL7, ERCC6, RAB40AL, LHX4, IL17RD, SEMA4A, ALX4

Set: external genital hypoplasia
Underdevelopment of part or all of the external reproductive organs. (Human Phenotype Ontology, HP_0003241)
Link: http://compbio.charite.de/hpoweb/showterm?id=HP:0003241
